microRNA set: COLEC10
Species: Homo sapiens
Database: miEAA, miRTarBase mature

microRNAs (39):
hsa-miR-103a-2-5p, hsa-miR-1279, hsa-miR-129-5p, hsa-miR-1303, hsa-miR-29a-3p, hsa-miR-29b-3p, hsa-miR-29c-3p, hsa-miR-3065-3p, hsa-miR-3149, hsa-miR-335-5p, hsa-miR-3672, hsa-miR-3680-3p, hsa-miR-3713, hsa-miR-383-3p, hsa-miR-3977, hsa-miR-4324, hsa-miR-4329, hsa-miR-4422, hsa-miR-450b-5p, hsa-miR-4519, hsa-miR-499b-5p, hsa-miR-507, hsa-miR-544b, hsa-miR-557, hsa-miR-5584-5p,
hsa-miR-5589-3p, hsa-miR-617, hsa-miR-628-5p, hsa-miR-6499-3p, hsa-miR-664a-3p, hsa-miR-6835-3p, hsa-miR-6864-3p, hsa-miR-6866-5p, hsa-miR-6873-5p, hsa-miR-7976, hsa-miR-7977, hsa-miR-8070, hsa-miR-873-3p, hsa-miR-877-5p
